Organism: Homo sapiens
Source: Harmonizome dataset GO Cellular Component Annotations 2023
Set type: cellular component
Association: gene-cellular component associations from curated gene annotations
Measurement: association by literature curation

Genes (79):
- ABR (ABR activator of RhoGEF and GTPase)
- ACTB (actin beta)
- ACTBL2 (actin beta like 2)
- ACTN1 (actinin alpha 1)
- ADGRA1 (adhesion G protein-coupled receptor A1)
- ADGRL3 (adhesion G protein-coupled receptor L3)
- AKAP9 (A-kinase anchoring protein 9)
- APOE (apolipoprotein E)
- APPL1 (adaptor protein, phosphotyrosine interacting with PH domain and leucine zipper 1)
- ARHGAP22 (Rho GTPase activating protein 22)
- ARHGAP39 (Rho GTPase activating protein 39)
- ATP2B2 (ATPase plasma membrane Ca2+ transporting 2)
- ATP2B3 (ATPase plasma membrane Ca2+ transporting 3)
- BCR (BCR activator of RhoGEF and GTPase)
- BSN (bassoon presynaptic cytomatrix protein)
- CACNG5 (calcium voltage-gated channel auxiliary subunit gamma 5)
- CADPS (calcium dependent secretion activator)
- CADPS2 (calcium dependent secretion activator 2)
- CBLN1 (cerebellin 1 precursor)
- CDKL5 (cyclin dependent kinase like 5)
- CTTNBP2 (cortactin binding protein 2)
- DISC1 (DISC1 scaffold protein)
- DLGAP1 (DLG associated protein 1)
- DLGAP2 (DLG associated protein 2)
- DLGAP3 (DLG associated protein 3)
- DLGAP4 (DLG associated protein 4)
- DRD2 (dopamine receptor D2)
- DYNLL2 (dynein light chain LC8-type 2)
- GRIPAP1 (GRIP1 associated protein 1)
- GSK3B (glycogen synthase kinase 3 beta)
- HRAS (HRas proto-oncogene, GTPase)
- IL1RAPL1 (interleukin 1 receptor accessory protein like 1)
- IL1RAPL2 (interleukin 1 receptor accessory protein like 2)
- ITGB3 (integrin subunit beta 3)
- LRFN5 (leucine rich repeat and fibronectin type III domain containing 5)
- LRRC4 (leucine rich repeat containing 4)
- LRRC4B (leucine rich repeat containing 4B)
- LRRC4C (leucine rich repeat containing 4C)
- LRRTM3 (leucine rich repeat transmembrane neuronal 3)
- NELL2 (neural EGFL like 2)
- NLGN1 (neuroligin 1)
- NLGN3 (neuroligin 3)
- NLGN4X (neuroligin 4 X-linked)
- NLGN4Y (neuroligin 4 Y-linked)
- NOS1AP (nitric oxide synthase 1 adaptor protein)
- NPTX1 (neuronal pentraxin 1)
- NPTX2 (neuronal pentraxin 2)
- NPTXR (neuronal pentraxin receptor)
- NRG3 (neuregulin 3)
- OPHN1 (oligophrenin 1)
- PCLO (piccolo presynaptic cytomatrix protein)
- PIN1 (peptidylprolyl cis/trans isomerase, NIMA-interacting 1)
- PTPRD (protein tyrosine phosphatase receptor type D)
- PTPRO (protein tyrosine phosphatase receptor type O)
- RAB11A (RAB11A, member RAS oncogene family)
- RAC1 (Rac family small GTPase 1)
- RAC3 (Rac family small GTPase 3)
- RAP1A (RAP1A, member of RAS oncogene family)
- RELA (RELA proto-oncogene, NF-kB subunit)
- RHOA (ras homolog family member A)
- SH3GL1 (SH3 domain containing GRB2 like 1, endophilin A2)
- SH3GL2 (SH3 domain containing GRB2 like 2, endophilin A1)
- SH3GL3 (SH3 domain containing GRB2 like 3, endophilin A3)
- SHISA6 (shisa family member 6)
- SHISA7 (shisa family member 7)
- SLC4A8 (solute carrier family 4 member 8)
- SLITRK1 (SLIT and NTRK like family member 1)
- SLITRK2 (SLIT and NTRK like family member 2)
- SLITRK4 (SLIT and NTRK like family member 4)
- SPTB (spectrin beta, erythrocytic)
- SRCIN1 (SRC kinase signaling inhibitor 1)
- STX4 (syntaxin 4)
- TANC1 (tetratricopeptide repeat, ankyrin repeat and coiled-coil containing 1)
- TRIO (trio Rho guanine nucleotide exchange factor)
- VPS18 (VPS18 core subunit of CORVET and HOPS complexes)
- WNT3A (Wnt family member 3A)
- WNT5A (Wnt family member 5A)
- WNT7A (Wnt family member 7A)
- YWHAZ (tyrosine 3-monooxygenase/tryptophan 5-monooxygenase activation protein zeta)

Gene set: glutamatergic synapse
Link: http://amigo.geneontology.org/amigo/term/GO:0098978
